GO term: glycine N-acyltransferase activity
Species: Rattus norvegicus
Database: Gene Ontology annotations
Description: Catalysis of the reaction: acyl-CoA + glycine = CoA + N-acylglycine.
Identifier: GO:0047961
Parent terms: is a amino acid acyltransferase activity
Aspect: molecular function
Evidence codes: IBA biological aspect of ancestor; IEA electronic annotation; ISO sequence orthology; ISS sequence or structural similarity

Genes annotated directly (5):
- Glyatl2 (glycine-N-acyltransferase-like 2): enables, IEA
- Glyatl1 (glycine-N-acyltransferase-like 1): enables, IEA
- Baat (bile acid CoA:amino acid N-acyltransferase): enables, IEA
- Glyat (glycine-N-acyltransferase): enables, IEA; ISS; IBA; ISO
- Glyatl3 (glycine-N-acyltransferase-like 3): enables, IEA; IBA; ISO
